# abnormal cecum position

Organism: Mus musculus
Source: Mouse Genome Informatics, Mammalian Phenotype annotations of single-gene genotypes

abnormal placement of the large sac normally located at the ileum and large intestine junction

Genes whose perturbation gives this phenotype (2):
- Clmp (CXADR-like membrane protein): Clmp<tm1.1Fgr>/Clmp<tm1.1Fgr> PMID:29361518
- Tcf7l2 (transcription factor 7 like 2, T cell specific, HMG box): Tcf7l2<tm1a(EUCOMM)Wtsi>/Tcf7l2<tm1a(EUCOMM)Wtsi>

Identifier: MP:0013862
Synonyms: abnormal caecum position; abnormal position of caecum
Parent terms: is a abnormal cecum morphology; is a abnormal large intestine placement
